# HPGD

Organism: Homo sapiens
Source: Harmonizome dataset Pathway Commons Protein-Protein Interactions
Set type: interacting protein
Association: protein-protein associations from low-throughput or high-throughput protein-protein interaction data
Measurement: association by data aggregation

hydroxyprostaglandin dehydrogenase 15-(NAD). This gene encodes a member of the short-chain nonmetalloenzyme alcohol dehydrogenase protein family. The encoded enzyme is responsible for the metabolism of prostaglandins, which function in a variety of physiologic and cellular processes such as inflammation. Mutations in this gene result in primary autosomal recessive hypertrophic osteoarthropathy and cranioosteoarthropathy. Multiple transcript variants encoding different isoforms have been found for this gene. [provided by RefSeq, Mar 2009] (NCBI Entrez Gene Database, 3248)

Genes (1):
APP

Link: http://www.ncbi.nlm.nih.gov/gene/3248
